GO term: positive regulation of receptor internalization
Species: Rattus norvegicus
Database: Gene Ontology annotations
Description: Any process that activates or increases the frequency, rate or extent of receptor internalization.
Identifier: GO:0002092
Synonyms: up regulation of receptor internalization; up-regulation of receptor internalization; upregulation of receptor internalization
Parent terms: is a regulation of receptor internalization; is a positive regulation of receptor-mediated endocytosis
Regulates: positively regulates receptor internalization
Child terms with annotated genes: positive regulation of G protein-coupled receptor internalization (3)
Aspect: biological process
Evidence codes: IBA biological aspect of ancestor; IDA direct assay; IEA electronic annotation; IMP mutant phenotype; ISO sequence orthology; ISS sequence or structural similarity

Genes annotated directly (11):
- Ap2m1 (adaptor related protein complex 2 subunit mu 1): involved in, IMP PMID:12105201
- Arrb2 (arrestin, beta 2): involved in, IMP PMID:16120787; ISO
- Cd63 (Cd63 molecule): involved in, ISS; IEA; ISO
- Drd2 (dopamine receptor D2): involved in, IMP PMID:18809670
- Dtnbp1 (dystrobrevin binding protein 1): involved in, IMP PMID:17989303
- Nsf (N-ethylmaleimide sensitive factor, vesicle fusing ATPase): involved in, IMP PMID:20802490
- Pcsk9 (proprotein convertase subtilisin/kexin type 9): involved in, IEA; ISO
- Pick1 (protein interacting with PRKCA 1): involved in, IDA PMID:18297063; IBA
- Plk2 (polo-like kinase 2): involved in, IMP PMID:20802490
- Ptpn5 (protein tyrosine phosphatase, non-receptor type 5): involved in, IMP PMID:19625523
- Wnt3a (Wnt family member 3A): involved in, IEA; ISO

Genes annotated directly: involved in, ISS; ISO (5):
- Ahi1 (Abelson helper integration site 1)
- Arrb1 (arrestin, beta 1)
- Atad1 (ATPase family, AAA domain containing 1)
- Fmr1 (fragile X messenger ribonucleoprotein 1)
- Magi2 (membrane associated guanylate kinase, WW and PDZ domain containing 2)

Genes annotated directly: involved in, ISO (15):
- Angpt1 (angiopoietin 1)
- Dab2 (DAB adaptor protein 2)
- Egf (epidermal growth factor)
- Grem1 (gremlin 1, DAN family BMP antagonist)
- Hamp (hepcidin antimicrobial peptide)
- Insr (insulin receptor)
- Ntf3 (neurotrophin 3)
- Pard3 (par-3 family cell polarity regulator)
- Plcg2 (phospholipase C, gamma 2)
- Sele (selectin E)
- Sfrp4 (secreted frizzled-related protein 4)
- Syk (spleen associated tyrosine kinase)
- Synj2bp (synaptojanin 2 binding protein)
- Tbc1d5 (TBC1 domain family, member 5)
- Vegfa (vascular endothelial growth factor A)

Shown not to apply (1):
- Gh1 (growth hormone 1): involved in, ISO

Further genes annotated to more specific terms (3):
- App (amyloid beta precursor protein)
- Apln (apelin)
- Aplnr (apelin receptor)
